Organism: Homo sapiens
Source: Probes & Drugs

Targets (6):
- HDAC1 (histone deacetylase 1): biochemical pActivity 4.78
- HDAC2 (histone deacetylase 2): cellular pActivity 6.3
- HDAC3 (histone deacetylase 3): cellular pActivity 6.3
- KDM1A (lysine demethylase 1A): cellular pActivity 6.3
- RCOR1 (REST corepressor 1): cellular pActivity 6.3
- VHL (von Hippel-Lindau tumor suppressor): biochemical pActivity 4.78

Compound: PD142065
